# CAAX-box protein maturation

Organism: Danio rerio
Source: Gene Ontology annotations
Aspect: biological process
Evidence codes: IEA electronic annotation

A series of specific posttranslational modifications to the CAAX box region of CAAX box proteins. CAAX box proteins are eukaryotic proteins that contain a CAAX motif where the C is a cysteine, the two A residues are aliphatic amino acids and the X can be one of several amino acids. The CAAX-box proteins undergo three sequential, enzymatic, post-translational modifications essential to their targeting: First, the proteins are prenylated by one of two prenyltransferases called farnesyltransferase and geranylgeranyltransferase-I. Prenylation results in the covalent attachment of either farnesyl or geranylgeranyl isoprenoid groups to the cysteine in the CAAX box motif. Prenylation is followed by proteolytic removal of the last three amino acids of the protein (AAX). Finally, the newly exposed carboxylate group of the isoprenylcysteine is methylated by an ER-associated prenyl-dependent carboxylmethyltransferase.

Genes annotated directly (2):
- rce1a (Ras converting CAAX endopeptidase 1a): involved in, IEA
- rce1b (Ras converting CAAX endopeptidase 1b): involved in, IEA

Identifier: GO:0080120
Parent terms: is a protein maturation
Child terms with annotated genes: CAAX-box protein processing (2)
